microRNA set: nuclear migration along microtubule (GO:0030473)
Species: Mus musculus
Database: miEAA, GO Annotations indirect mature

microRNAs (9):
- mmu-miR-377-3p
- mmu-miR-484
- mmu-miR-342-3p
- mmu-miR-466i-3p
- mmu-miR-466m-3p
- mmu-miR-329-3p
- mmu-miR-466o-3p
- mmu-miR-466f-3p
- mmu-miR-362-3p
